Organism: Homo sapiens
Source: KEA3, The Kinase Library library
Content: substrates predicted from peptide-array kinase motifs

Predicted substrates (816):
ULK1, CDC42EP1, AREL1, MAPKAP1, DOCK9, WASHC2A, KLF10, MARS1, FLII, PATJ, LARP1, NCKAP5, PLEKHG3, ZIC5, CPOX, RACK1, KCND3, SMAP1, TBC1D4, MOB3A, HK2, DONSON, COPS7A, SH3RF2, ADAM10,
ASAP1, GIPC3, ATXN2L, TNS2, LIX1L, OTUD7B, DCAF1, SAMSN1, IRS4, ITGB4, CDK1, DIP2A, KIAA0930, CTTNBP2, TSN, CCDC85C, GRIA1, PTP4A1, MAP3K7, PRRC2C, PLXNB1, BCL9L, PARVA, MAPK15, CASP7,
FGG, SCAMP4, STXBP5, TNRC6C, SMG5, RIPOR3, TIAM2, IRS1, MYBBP1A, GAB2, NEO1, RIPK3, C2CD3, BAG6, KHDRBS1, EHD4, MYO18A, PUM2, TNIK, SBNO1, MAP2, TPD52L2, RAPH1, TLN2, MYO10,
CYBRD1, ACTN3, RASSF8, RAB23, CDK11A, ZFYVE26, MAP4K3, SNRPA1, ELMO2, CERT1, PFKFB2, JUP, CBX3, MACF1, UTP15, NUP93, ZIC2, TACC3, LPP, BECN1, BCAR1, TNPO1, MYO1F, FHOD1, BRAF,
TJP1, PABPC1L2A, UBASH3B, DNM3, PRKACB, NUP107, CEP170, ATP7A, SCEL, AGMO, SLC30A1, RAP1GAP, CHAMP1, RGPD3, DISP1, WASHC2C, RABGEF1, ARHGEF12, ACTN4, PAK4, ZNF316, THOC5, TTK, BAIAP2L1, SCYL1,
RRAS, EHD2, PARVB, PKN1, WNK4, FTSJ1, LMBRD2, SLC12A1, ABI1, ADCY2, RALA, EXOC3L2, MB, TP53BP2, RNF169, CRACDL, PALM2AKAP2, E4F1, RPL4, PELP1, REPS1, NUCB2, ORC2, YBX3, SPAG5,
RPS20, NELFA, TRIM25, TMEM245, SORBS3, KMT2B, MICALL1, UNK, WIPF2, USP14, MYH13, AIP, SAC3D1, KIF14, ACIN1, FCGR2A, TJP2, FHDC1, USP6, HSPB1, USP36, CASC3, LNX1, VIRMA, RGPD2,
PYM1, TSC22D4, ZDHHC18, ASXL2, POLR1G, MYL9, AKAP5, CCDC88A, BTBD7, EXOC1, PACSIN2, VHL, CSNK1D, CSRP1, CLTC, AURKC, PRICKLE1, PNP, OBSCN, EPS8L2, MLPH, AANAT, ARHGAP25, STK11, CTNNAL1,
NOP58, PI4KA, RAB11FIP1, BARD1, DVL3, DOCK7, TTF1, TMUB1, CLK2, PKP2, FCER1G, KIAA1671, GIPC1, PATZ1, EXPH5, COL17A1, HECTD1, TBC1D3, TMCC1, GDI2, CRIP2, ZNF771, DENND1A, CASKIN2, EVI2A,
TOR4A, SP1, CASS4, TGS1, PARD6G, INF2, PML, MTSS1, BRAT1, MMP14, TLN1, MAP3K21, SAMD4A, S1PR1, USP32, KIAA1549L, VIM, AURKB, CARD9, MPHOSPH9, ESYT1, LAD1, DSG2, GTF2IRD1, HASPIN,
MYO1G, KCNQ4, ELFN1, PRP4K, ANO6, PLK1, ANXA1, HIVEP1, EIF2AK2, SHB, IWS1, DUT, LRRC47, RANBP2, GABBR1, CEP43, CKAP5, DCC, PTPN6, DENND2C, CNOT12, PPFIBP2, TTN, AFAP1, GSTA4,
GARRE1, ILK, LIG3, FLOT1, MTSS2, SAMD4B, SEPTIN7, CASR, REPIN1, ARHGAP39, CD226, MAP3K11, LIMS1, DGKG, MYH1, APLP2, PRAG1, PCIF1, STK3, EIF4E, NCKAP5L, FRYL, HNRNPL, PPM1H, SOCS6,
CXADR, CYP2E1, RRP1B, VDAC3, CLCN1, NFIX, WNK1, USP15, PRDX1, PLEKHA5, FAM178B, ZNF608, CDC25C, STYX, PTGDR2, NOTCH2, PRKCD, AFF1, HNRNPF, CORO1A, NSD1, FXN, LRCH2, FARP1, LTB4R2,
AHNAK, RB1, PRKDC, CD2AP, PSIP1, PRR11, TACC2, GIMAP1-GIMAP5, PYGO2, ADRA2A, BANK1, CAPZB, DEK, NEB, ARHGAP35, MYH7, PRRC2B, PROSER2, DLG5, TARS1, ITCH, BUD13, GMPR2, PHACTR4, AATF,
COBL, PHC3, SMN1, ENTR1, AMOT, PPHLN1, BCLAF1, PA2G4, KSR1, SSH2, NUP35, MTCL2, ALYREF, PTP4A2, CFAP410, DCBLD2, THRAP3, SYMPK, GIT1, PKMYT1, KCNQ3, BCAR3, PARP4, TMEM169, ABCC4,
ZNF148, ZC3H13, MYCBP2, MYO1E, CCT6A, MLLT1, DNAJC1, SYK, HNRNPA2B1, RAB30, KIAA1217, KCNQ2, STAT2, SEPTIN5, MAP7D3, RC3H1, ASIC2, MYH2, TAOK1, SRGAP2, SCARF2, ERCC6L, JUN, NHSL1, CASP3,
RGPD4, TRIOBP, METAP2, FGF1, SEC62, BLM, SLK, KIF1C, EGFR, PLEKHG1, CTNND1, MUC1, PFKP, CHP1, TRPM7, NHSL3, MAP1LC3B, RBM25, TRAF2, CDC42BPB, PLD1, STK4, ILF3, CFAP45, ANAPC1,
VPS37B, SPTBN1, STIM1, CLDN18, STK26, PPIP5K1, TNKS, ANXA6, LDB3, FNBP1, GIT2, IRS2, PRDM2, EGR1, NAV1, AFDN, CYFIP1, RASA1, ARHGEF40, JUNB, MIS18BP1, SCN5A, PRKACA, TRIM28, MICAL1,
FOXK1, ARPC4-TTLL3, DOCK10, PLEKHA6, VCL, SHOC2, TRPM8, GSDME, TGM1, EPPK1, GAB1, MAP2K1, ABI2, REEP3, OSBPL10, RASIP1, ATF2, ADRA1D, SYT6, SPIRE1, EDC4, ATG4B, RGPD1, RIGI, USP22,
MAP4, CSNK2B, TNS1, TSC2, FRMD4A, PABPC4, PAK2, INSR, ARID1B, EIF4G1, GCN1, VDR, SORBS2, NOLC1, TTC7A, MAP3K5, F11R, EPRS1, FOXG1, SCN1A, TUBB1, TUT7, ENAH, BIN2, MBP,
RPP38, PAG1, SPAST, PPP1R13L, PHLDB1, ZDHHC8, AURKA, MAPRE2, P4HB, FOXK2, MCTS1, SRCAP, TRIP12, ZC3H11A, NAV2, MAP2K5, SUCLG1, CDK11B, SLC45A4, AHDC1, HUWE1, VDAC2, DSC3, CSRP2, ARCN1,
MYO1C, TECR, STK24, ARAP3, PKP3, AKT1S1, SHKBP1, RPL15, ZNF143, RELB, USP43, ABL1, PPP1R11, BUB1B, PKP1, VDAC1, PIK3CG, TADA3, LRBA, DSP, GCLM, PTPN14, TAF9, KIFC1, CDCA3,
RGPD5, CAMSAP2, PPP1R13B, RUSC2, NONO, WDR11, MAP7D1, MPRIP, NUP133, ARPC4, CEP131, LSM6, MZF1, TRPV6, PHLPP1, SHC1, PRPF31, PTPN12, SCD, KCNJ8, GPKOW, ERBB4, NPR1, SYNRG, MAP4K1,
TRPC1, PTPN18, LPAR1, EPS8L1, POM121C, NF1, EPS8, CCNY, AFAP1L1, MARVELD2, KIF3A, ERBB2, KCNK9, DDX5, RGPD8, TRPA1, ACD, THEMIS2, LMNA, UFL1, CABLES1, TCP11L1, UBE2E1, ENSA, NRF1,
PPFIBP1, ADGRL1, PRKACG, RAB40C, CHCHD3, FAM117B, GRIP1, CCT3, RASGEF1A, SMN2, PABPC3, AGPS, AP2B1, CYTIP, NES, SKP2, TBXA2R, SACK1B, HAUS8, MTCL1, CDK13, ZNF777, GULP1, APC, VEPH1,
CTPS1, USP54, DIP2C, HSPB8, PLCH1, TAOK2, MORC3, CD99L2, PLD2, LRRC8D, NHERF1, CTTNBP2NL, RICTOR, ECT2, SLC44A2, GPR37, OSBPL9, MAP3K3, SLC25A11, TIRAP, CAPN1, RC3H2, SLC4A4, SRSF8, STK38,
LRCH1, PEG3, ITPR3, DGAT1, ALX1, MSN, NCOR2, DOCK11, ATF6, EHD1, ABLIM1, LCA5, RPL7, TCEAL1, JPH1, EZR, PLEKHH1, FBXW7, DEF6, GMNN, CGN, KCNA5, UBE2I, ARHGAP45, ZNF687,
SEPTIN9, ABR, ZMYM3, PLEKHA7, NDRG2, RALGDS, MSX2, UTP25, SLC12A2, MAP3K4, TNNI3, SSTR2, PARD3, POF1B, PAK6, PELI1, FSCN1, ARHGAP17, LIMK2, CDK12, PHLDB2, SPEG, XRCC1, DTL, ACTN1,
STK10, EPB41L2, CEP135, PUM1, SYBU, RPRD1B, NF2, SPTBN2, BIVM-ERCC5, TBC1D1, ZIC1, SRSF2, PRR15, DMWD, PDCD11, KANK2, MOB1A, RACGAP1, TAMALIN, MEPCE, EVA1B, ERCC5, KCNJ12, NUFIP2, PABPC1,
FAM111B, NFKB2, CYTH2, NOP2, TMF1, CCDC6, AMOTL2, BORA, ATP8B1, TP53, AEBP2, BAIAP2, PARD6B, CBL, CTTN, HERC2, MOB1B, PRR5L, RDX, NOX5, RPS7, NUMBL, SLC6A3, PABPC1L2B, SMCR8,
ANKS4B, FMNL2, MTMR10, TNFRSF1A, ARHGAP18, DCLK2, UFD1, FOXP4, MYOD1, PRAM1, ACAP1, CASKIN1, NGFR, WWC3, RING1, FAM171B, FRMD4B, RASSF1, TRA2B, AKAP12, FAM171A1, GPRC5B, DIP2B, SEC23A, PDLIM5,
RAB44, PIP5K1A, MSH6, PRRC2A, ZC3H11B, NLGN4X, HCK, ALDOB, NMNAT1, KCNQ1, PARD6A, TBC1D5, TRIO, AGFG1, RGPD6, ARVCF, PLCB2, ZNF592, DAPP1, MED29, CLASP1, PHIP, MAP4K2, KIF13A, SH3KBP1,
DDX17, GRAP2, PLK4, NHS, ACTN2, DAPK3, CEP72, BIN1, CREBBP, DKC1, COBLL1, NUMB, CD7, IRF3, HNRNPM, SLC12A5

Kinase: GCK (mitogen-activated protein kinase kinase kinase kinase 2)
